Organism: Homo sapiens
Source: Harmonizome dataset CCLE Cell Line Gene CNV Profiles
Set type: cell line
Association: gene-cell line associations by copy number variation of gene across cell lines
Measurement: copy number variation by microarray

High copy number (898):
ABRA, SLC2A13, FGFR4, MRE11, CDO1, ACVR2A, GABRA5, OSR2, ANKRD49, MIR548AA1, TERT, NSD1, BRD9, PSMD3, SLC6A3, YTHDC2, STK3, ENDOD1, TRIM41, TSSK1B, ORMDL3, MIR548D1, FEM1C, NKD2, CLPTM1L,
MIR4457, TICAM2, HK3, MIR4635, MIR4638, TRIM7, ZNF346, OR2V1, SNORD95, SLC6A18, MIR4456, UIMC1, LRRC3C, BTNL9, SLC9A3, GSDMA, GSDMB, TMED7, SNORD96A, ORC4, VPS13B, TRIP13, UNC5A, RACK1, OR2V2,
TMED7-TICAM2, LOC100506688, IRX2-DT, IRX2, KCNN2, RSPO2, EIF3E, TPPP, CDK12, NEUROD2, PPP1R1B, ANGPT1, LINC00992, CEP72, NDUFS6, MRPL36, SDHAP3, MIR4277, IRX4, OR2Y1, HEIH, LINC00847, LOC728613, MAPK9, LRRK2,
GFPT2, MGAT1, SCGB3A1, CNOT6, FLT4, ZFP62, MIR340, RASGEF1C, RNF130, SESN3, LPCAT1, ZDHHC11, SLC6A19, UTP23, ZCRB1, YAF2, SDHA, PDCD6, SLC9A3-OT1, AHRR, EXOC3-AS1, EXOC3, OXR1, TRPM1, EMC2,
BTNL8, PJA2, GSTT1, LOC391322, SYCP2, FAM217B, PPP1R3D, GSTTP2, LOC100500773, GDF6, MTERF3, BTNL3, EIF3H, TRIM52, ARL14EPL, ATG12, LVRN, RAD21-AS1, AARD, MIR3610, RAD21, SEMA6A, ZPBP2, KRABD4, PDGFD,
PTDSS1, LOC642426, GXYLT1, STARD3, PNMT, TCAP, PPHLN1, PRICKLE1, CCDC112, PGGT1B, LOC100289673, MAN2A1, STARD4, NREP, STARD4-AS1, CDH4, LOC100288748, PGAP3, TSPYL5, PLEKHF2, MTDH, SLC12A7, INTS8, ESRP1, SRSF8,
SNAR-I, KDM4D, CWC15, KDM4E, LINC01298, REEP5, DCP2, SRP19, APC, NDUFAF6, TP53INP1, CCNE2, GEM, CHST7, DBX2, RACGAP1P1, PLEKHA8P1, MIR4728, MIEN1, GRB7, IKZF3, RPL30, SNORA72, CDH17, LAPTM4B,
RIDA, ERICH5, TRIQK, CPQ, AP3S1, PDZRN4, CAMK4, GLDC, KCNS2, FSBP, RAD54B, MIR3150A, MIR3150B, GPR83, GABRB3, LMAN2, RGS14, F12, PFN3, SLC34A1, PRR7-AS1, PRR7, GRK6, DBN1, MED30,
SAMD12-AS1, MIR548AO, PIWIL4, C11orf97, FUT4, AMOTL1, PRELID1, MXD3, RAB24, CFAP418, LINC02906, CIBAR1, RBM12B, RBM12B-AS1, TMEM67, CIBAR1-DT, PDP1, MIR378D2, DMAC1, CBLN4, RGN, LINC01545, ZNF674-AS1, RP2, SLC9A7,
CNTN1, ZNF674, MCC, NELL2, KCNV1, ADAMTS20, MATN2, POP1, MIR2053, FLJ46284, TWF1, IRAK4, PUS7L, SAMD12, GRIA2, NIPAL2, SLC30A8, KCNV2, VLDLR, VLDLR-AS1, SPCS3, SPATA4, DPY19L4, GLIS3-AS1, PIP4P2,
C8orf88, CNTLN, MIR4715, RUNX1T1, RFX3, COMMD10, ZNF41, JADE3, TIMP1, MIR4769, ARAF, USP11, UBA1, INE1, ZNF157, SNORA11C, CDK16, NDUFB11, RBM10, FAAH2, ANO6, GABRG3, PPM1F, ADCY8, SH3GL2,
TMEM117, LINC00929, MIR3152, GLRB, ASB5, CYYR1, KDM4C, TTC39B, CER1, LOC389705, FREM1, TYRP1, LURAP1L, SNAPC3, PSIP1, CCDC171, MIR646HG, MIR4533, CDH26, LINC00583, WDR17, ATP10A, MPDZ, ADAM5, CTSC,
UHRF2, IL33, EXT1, TPD52L3, CLCN3, HPF1, SYN1, PUM3, MIR875, MIR599, COX6C, RGS22, RNF19A, ZDHHC21, LOC100506384, BNC2, CTHRC1, SLC25A32, FZD6, MIR4665, RANBP6, SMARCA2, SDC2, FBXO43, POLR2K,
EDN3, DDI1, NFIB, DCAF13, CES1, VEGFC, MIR4471, ANKRD46, OTUD6B, MIR4661, SLC26A7, AK3, CDC37L1, PLPP6, SPATA6L, RCL1, MIR101-2, LINC01235, GABRA4, COX7B2, PABPC1, SLEAR, ATAD2, GLIS3, TOR2A,
SH2D3C, TTC16, CFAP157, PTRH1, FPGS, ENG, MIR3911, MIR2861, CDK9, MIR3960, SPIN2A, SPIN2B, UQCRB, PHACTR3, LOC100128714, MIR3151, BAALC-AS1, BAALC-AS2, SPIN3, ATP6V1C1, SPAG1, ZNF831, MIR4693, SLC1A1, SNX31,
LINC00707, YWHAZ, TMEM64, NELFCD, PRELID3B, SLMO2-ATP5E, TUBB1, ATP5F1E, CTSZ, STXBP1, FNTA, HGSNAT, ERBB2, POMK, MLANA, ERMP1, BRD10, BAALC, INSL6, AZIN1, MIR548A3, NACA4P, APCDD1L, APCDD1L-DT, CD274,
GPM6A, GNAS, DCSTAMP, LRP12, MARK4, BLOC1S3, EXOC3L2, IGLL3P, CKM, MIR5680, CRYBB2P1, NECAB1, ZNF706, MIR221, MIR222, NREP-AS1, PPP1R37, ZNF296, GEMIN7, TRAPPC6A, CLASRP, CEP126, NKPD1, PDGFC, RIC1,
KLF10, RRM2B, VAPB, CSMD3, RLN1, INSL4, PTPRD, LGSN, STX16-NPEPL1, STX16, NPEPL1, PLGRKT, GNAS-AS1, MIR296, MIR298, DPYS, TRIM36, LYPD6, PDCD1LG2, GABRB1, UBR5, RLN2, ODF1, SMIM19, RIMS2,
EFNA5, GABRG1, MMADHC, MFAP3L, RND3, LOC100506085, LRP5L, MTBP, LYPD6B, CHRNB3, GABRA2, RAB22A, LINC00163, PICSAR, SSR4P1, UBE2G2, SUMO3, PTTG1IP, KRTAP12-2, KRTAP12-1, KRTAP10-8, KRTAP10-11, KRTAP10-9, KRTAP12-3, KRTAP12-4,
KRTAP10-12, LINC00308, TMEM65, CYRIB, KIF5C, EPC2, MMP13, SLC20A2, MMP10, MMP1, MMP12, WTAPP1, MMP3, GALNT7, MRPL13, TMEM74, LINC01547, SLX9, ITGB2, ITGB2-AS1, LRRC69, LOC146481, VIRMA, DCUN1D5, NCALD,
DYNC2H1, GRHL2, ZFPM2, KRTAP10-10, DEPTOR, MMP8, RIF1, MIR4773-1, MIR4773-2, TNFAIP6, RBM43, NMI, ADARB1, NEB, SNTB1, LOC100130700, LOC642852, POFUT2, JAK2, PTCHD4, LOC283914, NEK1, PPP4R1L, COL14A1, BACH1,
LINC00189, RWDD2B, CCT8, MAP3K7CL, USP16, LTN1, YY1AP1, MMP27, PCP4, GSDMC, AREG, BIRC2, TMEM123, BIRC3, MMP7, IGSF5, CPLX2, DSCAM, EREG, POTEA, B3GALT5, SIM2, BAK1, GGNBP1, LINC00336,
ZBTB9, MIR5004, PHF1, CUTA, MIR3199-2, MIR3199-1, SYNGAP1, PITPNB, TTC28-AS1, CFAP300, MMP20, LOC100294145, YAP1, HLA-DOA, HLA-DPA1, HLA-DPB1, HLA-DPB2, TCIM, KIFC1, SNRPN, LCA5L, SH3BGR, LOC400548, CIBAR2, LINC00311,
LOC727710, XBP1, MIR5093, MAF, MN1, BRD2, HLA-DMA, HLA-DMB, ZXDB, LRRC14B, CCDC127, PLEKHG4B, GET1, SNORA13, EPB41L4A-AS1, TAPBP, WDR46, B3GALT4, ZBTB22, RPS18, PFDN6, RGL2, DAXX, PSMG1, ZNRF3-AS1,
TSPEAR, BRWD1-AS1, MIR3182, ZDHHC7, HLA-DQB2, HLA-DQA2, ZXDA, KIAA0513, PSMB8-AS1, PSMB8, TAP2, PSMB9, TAP1, ZNRF3, DYNLRB2, ITPR3, HMGN1, RXRB, COL11A2, VPS52, RING1, SLC39A7, HSD17B8, HCG25, MIR219A1,
EPB41L4A, C22orf31, B3GALT5-AS1, PCAT1, CCDC117, HSCB, BRWD1, CHEK2, CRISPLD2, NPAS2, MAP1LC3B, HLA-DQA1, C16orf95, HLA-DOB, FBXO31, CLMB, MIR1910, COX4I1, GINS2, GSE1, KLHL36, COTL1, HSBP1, HSD17B2, DNAAF1,
HSDL1, USP10, OSGIN1, CFAP418-AS1, LOC100129617, IDO1, EMC8, KLHDC4, JPH3, SLC7A5, CA5A, MEAK7, BANP, WFDC1, KCNG4, SDR42E1, MBTPS1, TAF1C, NECAB2, ADAD2, MPHOSPH6, ADAM2, SIRPD, PORCN, SYP,
PRAF2, TFE3, KCND1, PRICKLE3, WDR45, OTUD5, PLP2, SLC38A5, GPKOW, CCDC120, FTSJ1, GRIPAP1, UXT-AS1, CXXC1P1, UXT, MMP16, IDO2, MIR5189, ZFPM1, MLYCD, DCAF4L2, MBD5, ATP2C2, ZCCHC14, MVD,
CYBA, IL17C, LOC100287036, FKBP1A, FKBP1A-SDCBP2, SDCBP2-AS1, SDCBP2, SNPH, NSFL1C, SLC38A8, SIRPB2, EBP, SUV39H1, TBC1D25, RBM3, GAGE12D, GAGE12H, GAGE12B, WAS, GAGE12C, GAGE12G, GAGE1, GAGE12E, GAGE6, WDR13,
GLOD5, MAGIX, PIM2, GAGE5, PPP1R3F, DGKK, GAGE12J, GAGE13, GAGE4, GAGE12I, PQBP1, PAGE1, SLC35A2, ERAS, GAGE12F, FOXP3, GAGE2A, GAGE7, GAGE2B, GAGE8, GAGE2C, GAGE2E, GAGE2D, PCSK1N, TIMM17B,
ELK1, CFP, ZNF469, RNF139, TYW2, MIAT, IRF8, MIR4720, FOXF1, MIR548J, FENDRR, RIPK2, YPEL1, ZNF74, KLHL22, SDF2L1, CCDC116, YDJC, PPIL2, MIR301B, MIR130B, GAN, SFRP1, PABPN1L, TRAPPC2L,
APRT, CDT1, GALNS, FLJ30679, MTHFSD, FOXL1, FOXC2, MIR4767, RNF166, P2RX6, SLC7A4, LRRC74B, P2RX6P, RAD21L1, SNAI3, SNAI3-AS1, MIR4722, CTU2, CCDC22, ZNF182, SSX5, GATA1, AKAP4, CCNB3, HDAC6,
MAPK1, CENPN, ATMIN, C16orf46, GCSH, MTSS1, NDUFB9, MYEOV, TATDN1, CALB1, CRYBA4, TFIP11, LINC00534, LOC146513, LINC00917, GINS4, SRRD, HPS4, GOLGA7, MED15, SCARF2, TMEM191A, POM121L4P, TPST2, ADAMTS1,
PIEZO1, LINC00964, ZNF572, SQLE, BCO1, OSGIN2, AIFM3, CMC2, THAP7, THAP7-AS1, LZTR1, LRRC74BNL, SHROOM4, ZNF81, PAGE4, CACNA1F, CBFA2T3, GPAT4, PLCG2, DECR1, LOC400558, LINC00304, ACSF3, ASPHD2, CRYBB1,
UBE2L3, MIR486-1, NKX6-3, CDH13, CRKL, TOP3B, NBN, BCRP2, CCND1, FGF19, LTO1, ZNF630, USP27X-DT, USP27X, MIR660, MIR362, MIR500B, MIR500A, MIR502, MIR532, MIR188, MIR501, NTAQ1, SACK1A-AS1, SLC22A31,
CDH15, PKD1L2, SPATA2L, MIF, MIF-AS1, ZNF778, DERL1, FBXO32, ZHX2, SYNGR4, KDELR1, HLA-DRB5, PUDP, SERPIND1, FCGR1CP, SNAP29, SACK1A, MIR4663, SSX1, SSX3, CLCN5, TBC1D31, C8orf76

Low copy number (554):
ASXL2, BCAR3, RASSF8, BLTP3B, TECR, SQSTM1, CHCHD6, PINX1, VENTX, UBE2F-SCLY, UBE2F, KNDC1, MIR202, UTF1, XKR6, GOLT1B, SNORD11B, SNORD70, SNORD11, NOP58, SPX, RECQL, IAPP, MSANTD1, SUMO1,
STRADB, CDK15, FZD7, TMEM237, LDHB, KCNJ8, IRAG2, LINC02909, ETFRF1, RASSF8-AS1, MIR4302, ERGIC2, CMAS, C2CD5, SYT10, FAR2, INTS13, PYROXD1, BHLHE41, SSPN, PDIA5, FGFR1OP2, HARBI1, SLCO1A2, DERA,
SLCO1C1, EXOSC9, CCNA2, YARS2, CAPZA3, PLCZ1, BBS12, CETN4P, IL21, IL2, BBS7, DNM1L, HTT, CATSPERT, MPP4, ABCC9, CAPRIN2, IPO8, LINC00941, STRAP, OVCH1, C12orf71, MED21, TM7SF3, ETNK1,
H3-5, RERGL, MIR3974, PLEKHA5, LOC100506393, USP32P1, AMBRA1, EID3, TXNRD1, TBC1D1, DDX11, SINHCAF, FLJ13224, CNST, ITPR2, SLCO1B7, CST2, CST4, CSTL1, CST13P, CST9, CST8, NXT1, CST3, EPS8,
SMCO3, WBP11, H2AJ, H4C16, SKP1P2, ERP27, NKX2-2, NKX2-4, XRN2, MANSC4, MRPS35, REP15, BLTP1, NCOR1P1, MIR663A, MIR663AHG, FAM182B, LOC100134868, ALS2, PTHLH, GBA1LP, DNAI7, GGTLC1, BMAL2, MIR920,
RESF1, MIR3192, RBBP9, POLR3F, SMIM26, SEC23B, OTOR, SNRPB2, LINC00477, FGD4, DENND5B-AS1, ETFBKMT, WSB2, DENND5B, AMN1, TAS2R42, TAS2R30, CST1, CST11, NAPB, GZF1, CD93, LINC00656, CST9L, CST7,
C12orf60, ART4, PAX1, ARHGDIB, PKP2, ACSS1, SLCO1B3, SSTR4, THBD, GUCY2C, LINC01432, GYS2, KIZ, ADAD1, CLEC2D, LINC00261, NANP, VSX1, LOC284798, NINL, ENTPD6, ZNF337, FLJ33581, PDE3A, NAA20,
INSM1, KLHL42, STK38L, TTTY5, RBMY2FP, FAM182A, LINC00851, DZANK1, KAT14, ZNF133, PET117, AEBP2, ACSS3, LINC00652, LOC100270804, SLC39A4, RIN3, PRB3, CLEC7A, CLEC1A, CLEC2B, CLEC2A, KLRF2, CLEC12A, CLEC9A,
CLEC12B, KLRF1, PRB4, VPS28, RERG, MGP, PDE6H, APMAP, MGST1, LMO3, LOC284788, PLBD1, CD69, ATF7IP, PIK3C2G, KLRC4, KRAS, SCP2D1, KLRC3, MAGOHB, TAS2R50, PRR4, TAS2R13, PRH1, TAS2R9,
TAS2R7, TAS2R8, TAS2R10, KLRA1P, TAS2R14, PRH2, GINS1, STYK1, KLRD1, GABARAPL1, KLRK1, CRNKL1, KLRC4-KLRK1, TMTC1, MGME1, OVOL2, SNX5, SNORD17, CCDC91, LINC00987, PZP2P, A2M-AS1, PZP, PTPRO, LOC374443,
KCNE1, LINC01252, GRID1, LINC00612, CLEC1B, NFS1, ROMO1, LOC100506314, CLECL1, LOH12CR2, MANSC1, TTTY11, FOXA2, SCP2D1-AS1, RBM39, PYGB, ABHD12, RIN2, JPH1, RALGAPA2, LINC01559, BFSP1, DSTN, C20orf173, SLIT2,
LOC100130264, SLCO1B1, KLRB1, TONSL, RNU6-16P, MIR614, GPRC5D, DDX11-AS1, RBM12, ADAMTSL1, CST5, EMP1, KLRC1, TAS2R20, YBX3, LRP6, TAS2R31, ITPRIP, RUNX1, NORAD, PCSK2, BANF2, RRBP1, SPAG4, CPNE1,
ERGIC3, CEP250, GDF5, SACK1C, A2M, DDX47, RPL13AP20, SNTA1, CDK5RAP1, ZNF341, PXMP4, PPFIBP1, CHMP4B, DUSP16, FAM234B, IQGAP2, MOB4, MARS2, RFTN2, SCAND1, TSPAN11, OLR1, DTD1, MMP24, EIF6,
ZFTRAF1, PRSS3P2, MIR613, CDKN1B, UQCC1, E2F1, ACTL10, NECAB3, C20orf144, CREBL2, GPR19, CFAP61, VAV3, POTEH, GSG1, EIF2S2, RALY, MIR4755, ASIP, TMEM52B, AHCY, KIF16B, TPTE, HSPE1, HSPD1,
HSPE1-MOB4, SF3B1, COQ10B, TP53INP2, MAP1LC3A, PHF20, MIR644A, DYNLRB1, PIGU, NCOA6, AAR2, LMNTD1, CNBD2, EPB41L1, HMGB3P1, ACSS2, PROCR, EDEM2, TRPC4AP, MIR499A, MIR499B, GSS, MYH7B, DNAJC24, SLC5A10,
APOLD1, DDX12P, CBFA2T2, TAFA5, RBMY3AP, ACTR6, SNTG2, RBMY1A3P, ITCH, BAGE2, BAGE4, BAGE3, MIR3201, GFUS, KSR2, SLC24A3, PRB1, PCDH9, BCL2L14, MIR1827, GOLGA2P5, BOLL, TRPC3, LOC284933, MAMLD1,
FER1L4, PLPP5, HTR7P1, SYNDIG1, STAR, TAS2R19, LSM1, BAG4, INSYN2A, RAB5IF, MYL9, TGIF2-RAB5IF, TGIF2, SLA2, LETM2, EIF4EBP1, ASH2L, DDHD2, ADRB3, SH3PXD2A-AS1, TM2D2, HTRA4, DSN1, ADAM32, ANKRD44,
GOT1L1, SMCO2, ZNF703, LOC728024, LINC00965, ARL17A, NSD3, APAF1, NSFP1, IKBIP, PLEKHA2, PLPBP, ERLIN2, FAM167A, FLNA, NDRG3, TTTY18, TTTY19, DLGAP4, RAB11FIP1, BRF2, TACC1, LINC03042, HEBP1, BCAT1,
GRIN2B, ADGRA2, ANKRD20A11P, USP17L4, PARD3B, USP17L1, MTCL2, KCNU1, HSPA13, TTI1, BORCS5, LOC100287792, TLDC2, RBM11, ADIG, RPRD1B, SNHG17, SNORA71D, SNORA71A, SNORA71C, SNORA71E, SNORA60, SNORA71B, SNHG11, RALGAPB,
TGM2, BPI, SAMHD1, MROH8, VSTM2L, LINC00489, KRT16P2, SAMSN1, ABCC13, KIAA1755, NRP2, RPN2, GHRH, MANBAL, NNAT, BLCAP, ETV6, CTNNBL1, ADAM9, SACK1D, PPP1R16B, THSD4, RABL2B, SLC32A1, ACTR5,
SRC, FAM66B, SATB2-AS1, DHX35, LIPI, BICD1, LBP, LOC339568, SATB2, LOC100507140, MAIP1, OTOA, ZNF705G, ARHGAP40, UNC5D, GOLGA6L4, RBL1, LPIN3, EMILIN3, GPRC5A, CFLAR-AS1, BZW1, AOX1, TYW5, SH3PXD2A,
RNF122, MAK16, TTI2, MAFB, HYCC2, DUSP26, CFLAR, ORC2, NDUFB3, PLCG1, FXN, KCTD18, C2orf69, SGO2, BBX, SLC15A5, CASP10, SPATS2L, ZHX3, CLK1, PPIL3, NIF3L1, AOX2P, TOP1, PGAP1,
USP17L3, ZFY, ACR, NRG1-IT3

Gene list: HCC1954
